Relations of Homo sapiens PRRC2B in curated interaction databases, through Pathway Commons

PRRC2B interacts with ACE2 (BioGRID) [PMID 37499664]; AGO2 (BioGRID) [PMID 29395067]; AGPS (BioGRID) [PMID 34079125]; ALG13 (BioGRID) [PMID 29395067, 34133714]; ANKHD1 (BioGRID) [PMID 29395067, 34133714]; ANKRD17 (BioGRID) [PMID 29395067]; APP (BioGRID) [PMID 21832049]; AR (IntAct/BioGRID) [PMID 33640491]; ARHGDIA (IntAct/BioGRID) [PMID 27173435]; ARL16 (BioGRID) [PMID 35844135]; ATG16L1 (BioGRID) [PMID 30196744]; ATN1 (IntAct/BioGRID/HPRD) [PMID 16713569]; ATXN1 (IntAct/BioGRID/HPRD) [PMID 16713569, 32814053]; ATXN1L (BioGRID) [PMID 16713569]; ATXN2 (BioGRID) [PMID 29395067]; BACE2 (BioGRID) [PMID 33961781]; BAG4 (BioGRID) [PMID 34133714]; BCAS2 (BioGRID) [PMID 34133714]; BCOR (BioGRID) [PMID 29395067, 33722704]; BMI1 (IntAct/BioGRID) [PMID 34316702]; BRPF3 (BioGRID) [PMID 31753913]; BTRC (BioGRID) [PMID 36199071]; C8orf82 (BioGRID) [PMID 32877691]; CAPRIN1 (BioGRID) [PMID 29395067]; CCNF (BioGRID) [PMID 36114006].
PRRC2B interacts with CCNO (BioGRID) [PMID 33961781]; CD74 (IntAct/BioGRID) [PMID 30833792]; CD81 (IntAct) [PMID 26212323]; CECR2 (BioGRID) [PMID 31753913]; CELF1 (BioGRID) [PMID 29395067]; CEP135 (IntAct/BioGRID) [PMID 26638075, 34079125]; CEP192 (BioGRID) [PMID 29395067]; CEP85 (BioGRID) [PMID 29395067]; CERK (IntAct/BioGRID) [PMID 26496610]; CFTR (IntAct) [PMID 36012204]; CLEC11A (IntAct/BioGRID) [PMID 26186194, 28514442, 33961781]; CNOT1 (BioGRID) [PMID 29395067]; CNOT2 (BioGRID) [PMID 29395067]; CNOT6L (BioGRID) [PMID 29395067]; CNOT7 (BioGRID) [PMID 29395067]; CNOT9 (BioGRID) [PMID 29395067]; CPEB1 (IntAct/BioGRID) [PMID 35140242]; CPEB4 (BioGRID) [PMID 29395067]; CRK (IntAct/BioGRID) [PMID 25814554]; CSDE1 (BioGRID) [PMID 29395067]; CTBP1 (BioGRID) [PMID 34133714]; CYREN (BioGRID) [PMID 33961781]; DAPK1 (BioGRID) [PMID 34133714]; DAZL (BioGRID) [PMID 29395067]; DCAF4 (BioGRID) [PMID 37689310].
PRRC2B interacts with DDX11 (BioGRID) [PMID 34133714]; DDX3X (BioGRID) [PMID 29395067]; DDX60 (IntAct/BioGRID) [PMID 30833792]; DIMT1 (BioGRID) [PMID 34133714]; DMRTB1 (BioGRID) [PMID 34133714]; DNAJC5 (IntAct/BioGRID) [PMID 29997244]; DPY30 (BioGRID) [PMID 21516116]; E2F4 (BioGRID) [PMID 35253629]; EEF1D (BioGRID) [PMID 33029523]; EGLN3 (IntAct/BioGRID) [PMID 26972000]; EHMT2 (IntAct/BioGRID/HPRD) [PMID 16189514]; EIF3B (BioGRID) [PMID 35271311]; EIF3C (BioGRID) [PMID 33961781]; EIF3D (BioGRID) [PMID 33961781]; EIF3E (IntAct/BioGRID) [PMID 26496610, 28514442, 33961781]; EIF3F (IntAct/BioGRID) [PMID 19615732, 26186194, 28514442, 33961781]; EIF3G (BioGRID) [PMID 33961781, 35271311]; EIF3H (IntAct/BioGRID) [PMID 19615732, 26186194, 28514442, 33961781]; EIF3I (IntAct/BioGRID) [PMID 26186194, 28514442, 33961781]; EIF3L (IntAct/BioGRID) [PMID 28514442, 33961781]; EIF4A1 (BioGRID) [PMID 29395067]; EIF4A2 (BioGRID) [PMID 29395067]; EIF4ENIF1 (BioGRID) [PMID 29395067]; EIF5 (BioGRID) [PMID 35271311]; ENG (IntAct) [PMID 31540324].
PRRC2B interacts with ERG (IntAct/BioGRID) [PMID 35140242]; ERLIN2 (IntAct/BioGRID) [PMID 30021884]; ESS2 (BioGRID) [PMID 34133714]; EXOSC1 (BioGRID) [PMID 34133714]; EXOSC4 (BioGRID) [PMID 34133714]; EXOSC7 (BioGRID) [PMID 34133714]; EYA2 (IntAct/BioGRID) [PMID 27880917]; FAM120A (BioGRID) [PMID 29395067]; FAM120C (BioGRID) [PMID 29395067]; FBL (BioGRID) [PMID 34079125]; FBLN5 (BioGRID) [PMID 33961781]; FBP1 (BioGRID) [PMID 32041737]; FBXO38 (BioGRID) [PMID 30804394]; FBXO7 (BioGRID) [PMID 27503909]; FEV (IntAct/BioGRID) [PMID 35140242]; FMR1 (BioGRID) [PMID 29395067]; FUBP3 (BioGRID) [PMID 29395067]; FXR1 (BioGRID) [PMID 29395067]; FXR2 (BioGRID) [PMID 29395067]; G3BP1 (IntAct/BioGRID) [PMID 29395067, 34799561]; G3BP2 (IntAct/BioGRID) [PMID 34799561, 35271311]; GARRE1 (BioGRID) [PMID 29395067]; GATA2 (IntAct/BioGRID) [PMID 35140242]; GATA3 (IntAct/BioGRID) [PMID 35140242]; GCM1 (IntAct/BioGRID) [PMID 35140242].
PRRC2B interacts with GLI3 (IntAct/BioGRID) [PMID 35140242]; H2BC18 (IntAct/BioGRID) [PMID 30021884]; HELZ (BioGRID) [PMID 29395067]; HNF1B (IntAct/BioGRID) [PMID 35140242]; HNRNPA1 (BioGRID) [PMID 34079125]; HSF1 (BioGRID) [PMID 36339263]; HSPA8 (BioGRID) [PMID 32687490]; IGF2BP1 (BioGRID) [PMID 29395067]; IGF2BP2 (BioGRID) [PMID 29395067]; IPO5 (BioGRID) [PMID 34133714]; IRF4 (IntAct/BioGRID) [PMID 21903422]; JPH4 (IntAct/BioGRID) [PMID 28514442, 33961781]; JUN (IntAct) [PMID 25609649]; KIF14 (BioGRID) [PMID 31586073]; KIF20A (BioGRID) [PMID 31586073]; KLF15 (IntAct/BioGRID) [PMID 35140242]; KLF16 (IntAct/BioGRID) [PMID 35140242]; KLF5 (IntAct/BioGRID) [PMID 35140242]; KLF8 (IntAct/BioGRID) [PMID 35140242]; KLHL15 (IntAct/BioGRID) [PMID 26186194, 28514442, 33961781]; LINC02910 (BioGRID) [PMID 33961781]; LSM14A (BioGRID) [PMID 29395067]; LSM4 (BioGRID) [PMID 29395067]; LSM5 (BioGRID) [PMID 34133714]; MAPRE1 (BioGRID) [PMID 34079125, 35271311].
PRRC2B interacts with METAP2 (BioGRID) [PMID 35271311]; MEX3B (BioGRID) [PMID 29395067]; MIA3 (BioGRID) [PMID 29395067]; MKRN2 (BioGRID) [PMID 29395067]; MOV10 (BioGRID) [PMID 29395067]; MRPL44 (BioGRID) [PMID 34133714]; MYC (BioGRID) [PMID 35013218]; MYCN (BioGRID) [PMID 35013218]; NAA40 (BioGRID) [PMID 33916271]; NAGK (IntAct/BioGRID) [PMID 28514442, 33961781]; NINL (IntAct/BioGRID) [PMID 26638075, 28718761]; NIP7 (BioGRID) [PMID 34133714]; NPM1 (BioGRID) [PMID 35271311]; NR3C1 (BioGRID) [PMID 31182584]; NUAK1 (IntAct/BioGRID) [PMID 32707033]; NUP35 (BioGRID) [PMID 32344865]; NXF1 (BioGRID) [PMID 34133714]; NXF5 (BioGRID) [PMID 34133714]; OTUD4 (BioGRID) [PMID 29395067]; PABPC1 (BioGRID) [PMID 29395067]; PAIP2 (BioGRID) [PMID 29395067]; PATL1 (BioGRID) [PMID 29395067]; PAX6 (IntAct/BioGRID) [PMID 35140242]; PAX8 (IntAct/BioGRID) [PMID 35140242]; PICALM (IntAct/BioGRID) [PMID 26496610].
PRRC2B interacts with PLEKHA4 (BioGRID) [PMID 31091453]; PLOD1 (IntAct/BioGRID) [PMID 28514442, 33961781]; PLOD3 (BioGRID) [PMID 33961781]; PNMA2 (BioGRID) [PMID 33961781]; PPP1R13L (BioGRID) [PMID 33961781]; PRMT1 (BioGRID) [PMID 34728620]; PRNP (BioGRID) [PMID 36543142]; PRPF39 (BioGRID) [PMID 34133714]; PRRC2A (BioGRID) [PMID 29395067]; PSENEN (BioGRID) [PMID 33961781]; PSPC1 (BioGRID) [PMID 35271311]; PTPRU (BioGRID) [PMID 28675297]; PUM1 (BioGRID) [PMID 29395067]; PUM2 (BioGRID) [PMID 29395067]; PYHIN1 (BioGRID) [PMID 28077445]; QKI (BioGRID) [PMID 34133714]; R3HDM1 (BioGRID) [PMID 29395067]; R3HDM2 (BioGRID) [PMID 29395067]; RACK1 (BioGRID) [PMID 35271311]; RAF1 (BioGRID) [PMID 36244648]; RARA (BioGRID) [PMID 35271311]; RBFOX2 (BioGRID) [PMID 34133714]; RBM20 (BioGRID) [PMID 29395067]; RBM47 (BioGRID) [PMID 29395067]; RBMS1 (BioGRID) [PMID 29395067].
PRRC2B interacts with RBPMS (BioGRID) [PMID 34133714]; RC3H1 (BioGRID) [PMID 29395067]; RC3H2 (BioGRID) [PMID 29395067]; RERE (IntAct/BioGRID/HPRD) [PMID 16713569]; RIGI (BioGRID) [PMID 32513696]; RNF113A (BioGRID) [PMID 35819319]; RNF214 (BioGRID) [PMID 29395067]; RNF43 (BioGRID) [PMID 34702444]; RPL13 (BioGRID) [PMID 34133714]; RPS11 (BioGRID) [PMID 35271311]; RPS16 (BioGRID) [PMID 35271311]; RPS20 (BioGRID) [PMID 34079125]; SAMD4B (BioGRID) [PMID 29395067]; SCRN2 (IntAct/BioGRID) [PMID 26186194, 28514442]; SEC16A (IntAct/BioGRID) [PMID 26496610, 29395067]; SERBP1 (BioGRID) [PMID 34079125]; SF1 (BioGRID) [PMID 34133714]; SIRT1 (BioGRID) [PMID 29395067]; SIRT7 (BioGRID) [PMID 22586326]; SMAP2 (BioGRID) [PMID 29395067]; SMG6 (BioGRID) [PMID 29395067]; SMG7 (BioGRID) [PMID 29395067]; SMS (IntAct/BioGRID) [PMID 26496610]; SOX2 (BioGRID) [PMID 34732716]; SP7 (IntAct/BioGRID) [PMID 35140242].
PRRC2B interacts with SREK1 (BioGRID) [PMID 29395067]; SRP9 (BioGRID) [PMID 35271311]; SRPK2 (BioGRID) [PMID 26167880]; SRSF4 (BioGRID) [PMID 34133714]; STAU1 (BioGRID) [PMID 36232890]; SYNCRIP (BioGRID) [PMID 29395067]; SYNE3 (BioGRID) [PMID 34079125]; TADA2A (BioGRID) [PMID 20508642]; TAX1BP1 (BioGRID) [PMID 33545068]; TDRD3 (BioGRID) [PMID 29395067]; TFG (BioGRID) [PMID 29395067]; TLE1 (BioGRID) [PMID 29395067]; TNRC6A (BioGRID) [PMID 29395067]; TNRC6B (BioGRID) [PMID 29395067]; TOP3B (BioGRID) [PMID 29395067, 35748872]; TRIM66 (BioGRID) [PMID 31753913]; TRIM67 (BioGRID) [PMID 36215168]; TRNAU1AP (BioGRID) [PMID 34133714]; TXNL4A (BioGRID) [PMID 34133714]; UBAP2L (BioGRID) [PMID 29395067]; UBE2O (BioGRID) [PMID 36273042]; UBQLN2 (BioGRID) [PMID 30442662]; UNK (BioGRID) [PMID 25737280, 29395067]; USP11 (IntAct/BioGRID) [PMID 19615732]; USP3 (IntAct/BioGRID) [PMID 19615732].
PRRC2B interacts with VIRMA (BioGRID) [PMID 29507755]; VPS33A (BioGRID) [PMID 29778605]; WWP2 (BioGRID) [PMID 31048545]; XRN1 (BioGRID) [PMID 29395067]; YTHDF1 (BioGRID) [PMID 29395067, 34133714]; YTHDF2 (BioGRID) [PMID 29395067]; YTHDF3 (BioGRID) [PMID 29395067, 34133714]; YWHAE (BioGRID) [PMID 34133714]; YWHAG (BioGRID) [PMID 34133714]; ZC3H7A (BioGRID) [PMID 29395067]; ZC3HAV1 (BioGRID) [PMID 29395067]; ZER1 (BioGRID) [PMID 26186194, 33961781]; ZFP36 (BioGRID) [PMID 29395067]; ZRANB1 (BioGRID) [PMID 35944360].